Organism: Caenorhabditis elegans
Source: WormEnrichr library GO Biological Process GeneRIF Predicted zscore
Set type: genes predicted for the term from their co-expression with genes already linked to it

Genes (200):
aat-5, abts-3, ace-2, aex-3, amt-3, apa-2, atgp-1, atln-2, bam-2, bug-1, C03H5.6, C26D10.6, cab-1, cah-6, camt-1, ccb-1, ccch-1, cdh-1, cdk-14, cdka-1, ceh-18, cest-19, cfi-1, cha-1, ckr-2,
clh-2, clip-1, cpna-5, daf-5, deb-1, dgk-1, dgk-5, DH11.5, dlk-1, dmsr-1, dmsr-8, dnbp-1, dop-5, dyc-1, dyn-1, eat-4, eat-6, egl-10, egl-19, egl-2, egl-8, exc-7, F10E7.9, F21D12.3, F28C1.3,
F28E10.1, F32B5.7, F54E4.3, F54G2.1, feh-1, fmil-1, frm-3, frm-8, gar-2, gbb-1, gfrl-1, glt-4, gpa-7, gpb-1, gpcp-1, grk-2, H10E21.5, hda-4, hif-1, hlh-30, ida-1, ilcr-1, inx-1, jip-1, jnk-1,
jph-1, K03A11.5, K05F1.6, kcc-2, kcnl-1, kin-1, kin-2, kin-29, kin-36, klp-4, lec-3, lev-10, lfi-1, lgc-39, lgc-50, lim-9, lin-14, lin-2, madf-9, mca-3, mef-2, mfsd-6, mgl-2, mpz-1, mrp-1,
ncs-2, ncx-2, ncx-4, nep-11, nep-2, nep-21, nep-26, nfki-1, nhr-1, nhr-3, nkb-1, nlg-1, nlp-14, nlp-8, nrsn-1, nrx-1, nssp-70, olrn-1, pat-12, pde-1, pde-3, pde-4, pdfr-1, pef-1, pitp-1,
pkc-1, plc-1, pll-1, plx-2, prhg-1, ptl-1, ptp-3, qui-1, rab-3, rbf-1, rgs-6, rhgf-1, rig-3, rimb-1, rpy-1, rskn-2, saeg-1, seb-3, sem-4, shl-1, sipa-1, slo-1, sma-9, snf-11, snt-1,
snt-4, syd-1, syg-1, T12A7.2, T13H5.1, T21B6.3, T28D6.4, T28D6.5, tag-180, tax-6, tba-5, tmc-1, tom-1, tpa-1, trk-1, trp-2, tub-2, twk-2, ubc-17, unc-1, unc-10, unc-103, unc-104, unc-13, unc-14,
unc-16, unc-17, unc-2, unc-36, unc-41, unc-43, unc-44, unc-49, unc-53, unc-64, unc-7, unc-73, unc-79, unc-80, unc-9, W05H12.1, xbx-5, Y47A7.2, Y54G2A.26, Y64G10A.7, Y97E10C.1, ZC581.9, zfh-2, zfp-1, ZK265.7

Gene list: regulation of protein kinase C signaling (GO:0090036)
